neurogenic arthropathy
Rattus norvegicus, Rat Genome Database disease ontology annotations

Chronic progressive degeneration of the stress-bearing portion of a joint, with bizarre hypertrophic changes at the periphery. It is probably a complication of a variety of neurologic disorders, particularly TABES DORSALIS, involving loss of sensation, which leads to relaxation of supporting structures and chronic instability of the joint. (Dorland, 27th ed)

Identifier: DOID:14286
Synonyms: arthropathy associated with neurological disorder; Charcot's arthropathy; Charcot's Joint; Charcot Joint; Neurogenic Arthropathies; Neuropathic arthropathy
Parent terms: is a arthropathy
Child terms with annotated genes: camptodactyly-arthropathy-coxa vara-pericarditis syndrome (1)
Evidence codes: ISO sequence orthology

Genes annotated directly (2):
- Pstpip1 (proline-serine-threonine phosphatase-interacting protein 1): ISO from ClinVar PMID:28492532
- Scn11a (sodium voltage-gated channel alpha subunit 11): ISO from ClinVar

Further genes annotated to more specific terms (1):
- Prg4 (proteoglycan 4)
